Glossophaga longirostris: curated Gene Ontology annotations
Source: UniProt-GOA
Evidence codes: ISS sequence or structural similarity

mitochondrial inner membrane (cellular component, GO:0005743)
- MT-CYB (Cytochrome b): located in, ISS
